Organism: Homo sapiens
Source: DSigDB
Evidence: PubChem bioassay activity

Targets (1):
- DRD1 (dopamine receptor D1)

Compound: 14-Deoxy-11,12-didehydroandrographolide
